# positive regulation of cellular response to heat

Organism: Caenorhabditis elegans
Source: Gene Ontology annotations
Aspect: biological process
Evidence codes: IMP mutant phenotype

Any process that activates or increases the frequency, rate or extent of cellular response to heat.

Genes annotated directly (2):
- eya-1 (Protein phosphatase eya-1): involved in, IMP PMID:25108328
- zmp-2 (Matrix metalloproteinase-B): involved in, IMP PMID:20600277

Identifier: GO:1900036
Synonyms: activation of cellular response to heat stress; positive regulation of cellular response to heat stress; up regulation of cellular response to heat stress; up-regulation of cellular response to heat stress; upregulation of cellular response to heat stress
Parent terms: is a positive regulation of cellular process; is a positive regulation of response to stimulus; is a regulation of cellular response to heat
Regulates: positively regulates cellular response to heat
